# Charcot-Marie-Tooth disease recessive intermediate D

Organism: Homo sapiens
Source: Rat Genome Database disease ontology annotations
Evidence codes: IAGP association of genotype and phenotype; ISS sequence or structural similarity

A Charcot-Marie-Tooth disease intermediate type that has material basis in homozygous mutation in the COX6A1 gene on chromosome 12q24.

Genes annotated directly (1):
- COX6A1 (cytochrome c oxidase subunit 6A1): IAGP from OMIM; IAGP from ClinVar PMID:25152455; IAGP from ClinVar PMID:28492532; 1 more

Identifier: DOID:0110203
Synonyms: autosomal recessive intermediate Charcot-Marie-Tooth disease D; autosomal recessive intermediate Charcot-Marie-Tooth disease type D; CMTRID; COX6A1-RELATED CONDITION; RI-CMT type D
Parent terms: is a Charcot-Marie-Tooth disease intermediate type; is a autosomal recessive disease
